Organism: Macaca mulatta
Source: Gene Ontology annotations
Aspect: biological process
Evidence codes: IBA biological aspect of ancestor; IEA electronic annotation

Genes annotated directly (3):
- SCN1B (sodium voltage-gated channel beta subunit 1): involved in, IBA
- SCN2B (sodium voltage-gated channel beta subunit 2): involved in, IBA; IEA
- SCN4B (sodium voltage-gated channel beta subunit 4): involved in, IBA; IEA

Genes annotated directly: involved in, IEA (9):
CACNA1C, CACNA1D, CACNA2D1, KCNJ2, MRPS6, PKP2, SCN1A, SCN3B, SCN5A

Further genes annotated to more specific terms (13):
ANK2, CACNB2, DLG1, GPD1L, KCNA5, KCNE3, KCNE4, KCNE5, KCNH2, KCNJ5, KCNJ8, KCNQ1, RYR2

GO term: cardiac muscle cell action potential involved in contraction
An action potential that occurs in a cardiac muscle cell and is involved in its contraction.
Identifier: GO:0086002
Parent terms: is a cardiac muscle cell action potential; part of cardiac muscle cell contraction
Child terms with annotated genes: ventricular cardiac muscle cell action potential (14); atrial cardiac muscle cell action potential (9)
